regulation of phospholipid metabolic process (GO:1903725)
Mus musculus, miEAA, GO Annotations indirect mature

microRNAs (1):
mmu-miR-26a-5p
